# apical cortex

Organism: Canis lupus familiaris
Source: Gene Ontology annotations
Aspect: cellular component
Evidence codes: IBA biological aspect of ancestor; IEA electronic annotation

The region that lies just beneath the plasma membrane on the apical edge of a cell.

Genes annotated directly (1):
- INSC (INSC spindle orientation adaptor protein): is active in, IBA | located in, IEA

Genes annotated directly: located in, IEA (4):
SPTBN5 PRKCZ MYO5B SAPCD2

Identifier: GO:0045179
Parent terms: is a cell cortex region
Child terms with annotated genes: raps-insc complex (1)
